microRNA set: inhibitory chemical synaptic transmission (GO:0098977)
Species: Rattus norvegicus
Database: miEAA, GO Annotations indirect mature

microRNAs (1):
- rno-miR-145-5p
